Gene set: GOBP_REFLEX
Species: Homo sapiens
Database: MSigDB 2026.2.Hs, GO biological process
Description: reflex
Exact source: GO:0060004

Members (13):
- TMC1 (transmembrane channel like 1)
- NMBR (neuromedin B receptor)
- SCN11A (sodium voltage-gated channel alpha subunit 11)
- MRGPRX1 (MAS related GPR family member X1)
- SHANK1 (SH3 and multiple ankyrin repeat domains 1)
- NPSR1 (neuropeptide S receptor 1)
- CACNG2 (calcium voltage-gated channel auxiliary subunit gamma 2)
- OXTR (oxytocin receptor)
- HPN (hepsin)
- TMC2 (transmembrane channel like 2)
- DRD3 (dopamine receptor D3)
- NMB (neuromedin B)
- ADRA1A (adrenoceptor alpha 1A)
